Organism: Rattus norvegicus
Source: Rat Genome Database disease ontology annotations
Evidence codes: IEP expression pattern; IMP mutant phenotype; ISO sequence orthology

Genes annotated directly (6):
- Htr2a (5-hydroxytryptamine receptor 2A): treatment, IMP PMID:15507224
- Tph2 (tryptophan hydroxylase 2): IMP PMID:30425618
- Bdnf (brain-derived neurotrophic factor): IEP PMID:30425618
- Crp (C-reactive protein): ISO PMID:19628221
- Cacna1c (calcium voltage-gated channel subunit alpha1 C): ISO from CTD PMID:28696432
- Ache (acetylcholinesterase): IEP PMID:20645790

Further genes annotated to more specific terms (19):
- Ank3 (ankyrin 3)
- Bax (BCL2 associated X, apoptosis regulator)
- Bcl2 (BCL2, apoptosis regulator)
- Casp12 (caspase 12)
- Casp9 (caspase 9)
- Cnr1 (cannabinoid receptor 1)
- Cnr2 (cannabinoid receptor 2)
- Fkbp5 (FKBP prolyl isomerase 5)
- Fos (Fos proto-oncogene, AP-1 transcription factor subunit)
- Grin2a (glutamate ionotropic receptor NMDA type subunit 2A)
- Hspa5 (heat shock protein family A (Hsp70) member 5)
- Il2 (interleukin 2)
- Mdm2 (MDM2 proto-oncogene)
- Nr3c1 (nuclear receptor subfamily 3, group C, member 1)
- Ntrk2 (neurotrophic receptor tyrosine kinase 2)
- Oprm1 (opioid receptor, mu 1)
- Pdia3 (protein disulfide isomerase family A, member 3)
- Sigmar1 (sigma non-opioid intracellular receptor 1)
- Wfs1 (wolframin ER transmembrane glycoprotein)

Disease: acute stress disorder
An anxiety disorder that has symptom flashbacks, has symptom bad dreams, has symptom frightening thoughts, has symptom avoidance or has symptom hyperarousal of PTSD occurring within one month of a traumatic experience as Acute Stress Disorder or ASD.
Identifier: DOID:6088
Synonyms: acute stress disorders; acute stress disorders, traumatic; acute stress reaction; traumatic stress disorder; traumatic stress disorders
Parent terms: is a anxiety disorder; is a Trauma and Stressor Related Disorders
Child terms with annotated genes: post-traumatic stress disorder (22); Psychological Trauma (1)
